liver regeneration
Macaca mulatta, Gene Ontology annotations

The regrowth of lost or destroyed liver.

Identifier: GO:0097421
Parent terms: is a liver development; is a animal organ regeneration
Aspect: biological process
Evidence codes: IEA electronic annotation; ISS sequence or structural similarity

Genes annotated directly (2):
- CEBPB (CCAAT enhancer binding protein beta): involved in, IEA
- IL6 (interleukin 6): involved in, ISS
